Seizures (part 1 of 2)
Homo sapiens, Harmonizome dataset CTD Gene-Disease Associations

Seizures are an intermittent abnormality of the central nervous system due to a sudden, excessive, disorderly discharge of cerebral neurons and characterized clinically by some combination of disturbance of sensation, loss of consciousness, impairment of psychic function, or convulsive movements. The term epilepsy is used to describe chronic, recurrent seizures. (Human Phenotype Ontology, HP_0001250)

Link: http://ctdbase.org/detail.go?type=disease&acc=MESH:D012640
Set type: disease
Association: gene-disease associations by manual literature curation
Measurement: association by literature curation

Genes (3741):
ABAT, ALPL, SLC17A7, CNR1, KCNA2, PAM, GAMT, NRP2, HTR1B, ABCB1, IFNB1, CHRNA4, CHRNA5, CHRNA7, CHRNA3, SST, FOS, IL1B, SOD2, DRD2, DRD3, DRD1, HTR1A, RBFOX1, SYN2,
OPRK1, LEO1, APOE, NGF, SIGMAR1, NGFR, ALAD, CHRM1, KCNJ11, NOS1, NOS2, CHAT, SLC8A1, SLC8A3, ADRA1B, GRIK1, GNB3, LETM1, FOXG1, POLG, TCF4, TSC2, PVALB, FGF2, LEP,
NPY, GAD2, CHRNB4, BDNF, PTGS2, ACAT1, OXT, CRH, BCHE, PNKP, INS, CAT, SSTR2, GABRA5, SLC30A1, APEX1, GHRL, PDYN, IMPA1, CLU, TRH, SLC6A2, SLC6A1, ABCC2, PIGM,
PLPPR1, MECP2, POMC, ACHE, AGT, MIB1, HCN1, IL6, CYP11A1, CCK, SLC12A5, MPDZ, CDKL5, ADORA2A, SLC1A1, SLC2A1, OPRM1, MT3, CASP3, MAPK1, MAPK3, TNF, CYP3A4, BAX, BCL2,
JUN, SLC22A2, PRL, RELA, TH, TP53, EGR1, CXCL8, HMOX1, NR3C1, SOD1, GFAP, CREB1, CASP9, CCL2, AKT1, VEGFA, IFNG, CYP1A2, CDKN1A, NFKB1, APP, GABRA1, MAPK8, KCNH2,
TAC1, DDIT3, CYP2D6, NFKBIA, MYC, CASP8, PARP1, NR1I2, TGFB1, EDN1, CYP1A1, PENK, CCND1, GABRG2, ICAM1, GSTP1, ALB, FAS, CASP7, DUSP1, CALCA, IL10, BCL2L1, HSPA5, REN,
GSK3B, HTR2A, CYP2C9, CYP2E1, IL4, GRIN1, STAT3, MMP9, NOS3, ABCG2, IGF1, NQO1, IL1A, GADD45A, IL2, PPARG, CYP2C19, LHB, ABCC1, HTR2C, GSR, JUNB, NPPA, MPO, SLC6A3,
ALDH1A1, NFE2L2, GAD1, CTNNB1, CDKN1B, GRIN2B, CYP3A5, MAOA, PRKCD, MMP2, GCLC, GABRB2, COL1A1, VCAM1, GSTM1, MAPK9, GPX1, ABCC3, HIF1A, EGFR, PCNA, SERPINE1, ODC1, RB1, NUPR1,
SNCA, ARC, GABRB3, CYCS, VIM, GAPDH, STAR, CCL5, G6PD, FN1, EDNRB, SLC22A1, ASNS, SRC, EGF, PLAT, CEBPB, ABCB11, MAPK14, GJA1, MAOB, FASLG, ADRB2, CDK2, CHRNB2,
CCNB1, AVP, CYP2B6, TIMP1, HRH1, MMP1, HSPA1A, SLC6A4, GRIN2A, GRIA1, MCL1, HMGCS1, GCLM, AIFM1, HSPA8, RGS2, LPL, F3, TAGLN, CASP4, GABRB1, FOSB, CES2, GAST, SLC1A2,
RAC1, ID2, XDH, CAMK2A, GH1, FSHB, FOSL1, PPARA, PPP1R1B, BID, CXCL1, GPT, MAP2, ADORA1, CCL3, MT1A, DDC, IL12B, CP, CXCL2, SLC2A3, GLUL, SPP1, SULT1A1, PON1,
CFLAR, GRIA2, TNFRSF1A, CAV1, GAL, MDM2, PRKCE, MMP3, BIRC3, S100B, LDLR, HSPB1, PPARGC1A, DBH, RGS4, SLC22A7, GAP43, HOMER1, NR4A1, NTRK2, CALR, BNIP3, HTR3A, SREBF1, UCP2,
GNAI2, S100A9, FASN, MTOR, S100A8, TNFSF10, PTGS1, ESR1, STAT1, EIF4EBP1, APAF1, SCD, SLC22A3, GSTA2, ANXA1, TNFRSF10B, TFRC, CYP2C8, H2AX, CD14, CCNE1, GABRA2, HMGCR, CDK1, MAP2K1,
UGT1A1, OPRD1, XIAP, MBP, F2, ABCC4, PRKCB, CTSD, GRM1, INHBE, SP1, ITGB1, ATF3, CYP1B1, LSS, CFTR, PRKCA, COL1A2, HSP90AA1, BBC3, NR1I3, BIRC5, ACTA2, MMP13, BAD,
CXCR4, SLC18A2, PPP1R15A, TLR4, CKB, DDIT4, ATP2A2, COMT, TIMP2, PLA2G4A, CREM, GABRA4, TRIB3, MYH7, BAK1, POR, PRLR, CXCL10, MAPT, TNFRSF11B, GSTM2, JUND, HSD11B2, EPO, CD36,
NTS, GRM5, CASP12, TXNRD1, SGK1, CDK4, E2F1, GOT1, CCNA2, ADRA2A, CD40, CCN2, MAP2K2, KLF4, IGFBP5, NR0B2, LCN2, HGF, ACO2, MGMT, AR, PTK2B, DEPP1, GSTT1, CPT1A,
ITGAM, PTK2, SLC22A8, CALM1, C3, ITPR1, PPP3CA, MT2A, TSPO, CDH1, HSPD1, CD44, CYBB, XBP1, CSF2, FYN, IL12A, EIF2AK3, NPPB, TGFB2, EGR2, SLC3A2, NEFH, CTSB, ATF4,
SPARC, CEBPA, FOSL2, EPHX1, SELE, RAF1, GPX2, GNAS, CASP1, ATP1A1, COL3A1, PLCB1, ACACA, APOB, PER1, HTR7, THRB, CHEK1, NR3C2, IL5, PKM, IDI1, IGFBP3, CRYAB, TF,
THBS1, GDNF, SIRT1, NR4A2, CDKN2A, SLC22A5, SLC22A6, MSMO1, INSIG1, CHEK2, KLF9, PRKCZ, ITGA5, FGF1, CALB1, HERPUD1, GNRH1, GUSB, BTG2, BCL2L11, GDF15, KCNJ3, JAK1, TAT, AKT2,
UGT1A6, TRPV1, FMO1, NCF1, ALDOC, SRXN1, MKI67, CCND3, GEM, DRD4, IGF1R, CYBA, ADRB1, HMGCS2, FABP4, CASP2, CTSL, LDHB, CYP2A6, SLC2A4, GPX3, NRP1, RPS6KB1, IGFBP1, FABP1,
UGT2B17, RELN, GSTM3, DHFR, TNFSF11, NES, CAPN1, CXCL12, ERN1, PMP22, CASP6, ACTB, S100A4, IER3, CYP19A1, PDK1, IRS1, G6PC1, HSPA4, KRT8, INHBA, IKBKB, PLD1, GCH1, SLC16A1,
ADM, RPS6, CDC6, CCND2, SLC20A1, PLG, HRAS, PGD, FKBP5, PDGFRB, ASAH1, UBC, CTH, IFRD1, KCNJ6, MYH6, HSPA1B, HSD11B1, MYL9, SLC10A1, GSTA1, ME1, SLC1A5, TRAF2, BIRC2,
SLC7A11, HSP90B1, GRIK2, CRP, TXN, ALDH2, EEF1A1, ADIPOQ, KDR, MAP1LC3B, MARCKS, CDC42, CA2, RAMP2, RRM2, PCK2, ABCA1, BAG3, UCHL1, MAP2K6, HNF4A, SPHK1, AKR7A3, ARHGDIA, WIPI1,
ANXA2, FGFR1, HSD3B1, ATP1B1, PDLIM7, ERBB2, TYMS, CTSK, COL18A1, KNG1, SELL, APOA1, TOP2A, IL1RN, ADIPOR2, SHC1, GSTA3, CDC25A, CHRM2, DUSP6, CITED2, AHR, VLDLR, SLC11A2, GADD45B,
HDC, SLC1A3, PRDX6, UBE2C, MCM2, FDFT1, GATA3, CHRM3, TNC, GDPD3, PSEN1, EFNA1, UGT1A3, GCK, ADCY5, AQP4, PDK4, ENC1, DNMT1, SCARB1, MAP1B, CDH2, TJP1, LOX, GPX4,
CKM, PRNP, PDGFA, CDKN1C, PCK1, NUCLEOLIN, CCNB2, EEF2K, TSHB, MTHFD2, PRKAA1, CX3CL1, CDKN2C, CES1, CREBBP, ACE, TSC22D1, NTF3, MMP7, HMGB2, HMGB1, NRG1, MAP3K5, SERPINA3, AOC1,
FOXO1, ADRB3, ALAS1, FLT1, ATP5F1B, SQSTM1, ATF2, ALDOA, PDIA3, ST13, ADRA1A, PLCG1, CEBPD, CYP7A1, EIF5, HEXB, PIGA, TPI1, MGLL, PDGFB, FTH1, SOD3, FCGR2B, NDRG1, SOCS3,
LGALS1, HTR2B, TNFAIP3, ANXA3, GSTT2, COL4A1, SQLE, HPGD, GRIN2C, SLC39A8, ELK1, HSF1, PLAU, SLC40A1, GABRA6, NFATC4, KLF6, IGF2, TXNIP, CDA, STIP1, ANXA4, PDIA4, STAT6, PHGDH,
PER2, SERPINH1, ADRA1D, GSTA4, ASS1, NME1, MGST1, VIP, PPP2CA, ENO1, SYP, RHOA, HIGD1A, CDK5, HDAC1, P4HA1, ARNT, LIF, MAP2K3, HSD17B4, CYP51A1, CCKBR, TK1, TGFA, PPP3R1,
HBEGF, NREP, LBP, GLS, AK4, PARK7, GABBR1, GUCY1B1, PRKAA2, SLC23A2, TYMP, SFPQ, RPL6, BCAT1, GUCY1A1, CCNG1, BMP4, EIF2B4, DCXR, NOX4, SLCO2A1, DNAJB9, ATF5, TUBB6, FOXO3,
DKK1, BHMT, AREG, IL1R1, SLC2A2, PRKACA, CDKN3, UNG, ANGPTL4, CCN1, NEFM, CHAC1, IRS2, EGLN3, EIF2S1, ACLY, THRSP, PGR, TPD52L1, CALB2, TDO2, CAMK4, GADD45G, IL18, PTEN,
GPAM, SDC4, TUBB3, A2M, NEFL, ADAM17, SDC2, SFTPB, ACOX1, PKLR, HADH, CACNA2D1, CDK7, MASP1, FBXO32, ADCYAP1, HRH2, EDNRA, CD151, P4HA2, ID3, PDE4B, ALOX5, PPL, TUBA4A,
KRAS, SLC9A1, GSN, ELOVL6, ITGA2, SLC22A4, NOL3, ANXA5, CHUK, BRCA1, AQP1, SELENOP, IL2RA, HBB, BTG3, ACKR3, TAP1, MCM7, ACTA1, HRK, UCP1, GRIA3, NCAM1, CYP17A1, FABP3,
TLR2, WT1, MME, CAMK2D, THY1, OCLN, FNDC4, GRIK5, TPM1, KPNA2, ERBB3, ARG2, SRM, VGF, HPCAL1, GPD2, RTN4, RNASE4, RASD1, SPON1, PDPK1, HSPA2, NAMPT, RCAN1, STMN1,
PRDX2, CHRM4, DIO3, TTR, GABRD, PLP1, ACADM, DIO2, SLCO2B1, GPD1, VASP, CEACAM1, CKS2, FOXA2, GHR, AKR1B1, VWF, NFKB2, NCOR1, ZFP36, BIN1, ASL, PHYH, PLAUR, CLDN1,
SAT1, FGF21, RARA, EIF2A, INSR, CBR1, GSTA5, RHOB, EFNA2, CYB5A, ABCC6, LIPC, PRKCG, CSNK2A1, LEPR, VDAC1, AADAT, JAK2, PSEN2, VCL, S100A10, OLFML3, IFITM1, ADRA2B, GRIN2D,
SCNN1A, LTF, SLC6A6, SLC6A8, EMP1, MAP3K1, SDC1, TGIF1, HSPA9, DPP4, KCND2, PTMA, KCNJ5, TBX21, TGFBR2, XRCC1, STC2, ADAMTS1, HPN, OTC, CCNA1, NT5E, PTGES, PDGFRA, COL11A1,
MGST2, SERPINE2, TNNI3, NTRK1, CAPN2, ATP5F1A, NPPC, LDHA, SHMT2, DBN1, UGT1A8, CD55, ATF6, ABCC5, FADD, ERP29, TIMP3, RAD51, SERPINB2, EFHD1, ATP5F1D, PHB1, SCT, ARL6IP5, PCDH7,
FBN1, BMP7, ACAT2, ADA, AKR1C3, ARL4C, ACVR1C, HAVCR1, UGT1A9, MET, PF4, MAP3K8, SULT1C2, GLRA1, TGFB3, PGF, THBD, ACO1, HSPE1, TRHR, LITAF, SOX4, YWHAE, MDH1, IGFBP2,
DIABLO, PGK1, AKR1C1, HMBS, WSB1, SFTPC, UBE2I, PPARD, FADS2, S100A6, PTGDS, AURKB, DNAJB1, GRN, CHRM5, PNPLA8, ADORA3, GOT2, ENPP2, F2R, MMP14, RELB, ECH1, CSF1, DUT,
WNT5A, OPRL1, LAMC2, LPIN1, ATM, VDR, BTG1, BECN1, CCNE2, GCG, TMSB10, SLC19A1, TNFSF9, POSTN, C1QA, ADD3, AVPR1A, PSAT1, MSH2, USP18, IHH, CSRP3, ARAF, ORM1, G0S2,
APOA4, PLIN2, KEAP1, PMAIP1, SLC17A6, RPA2, ALDH3A1, SLC7A5, FADS1, SYT7, TEX261, OAT, ARG1, SLC2A5, DYNLL1, RYR2, ANGPT2, DCAF8, GABRE, ITGB3, RET, ABCB4, SELENBP1, BMP2, TOP1,
BDKRB2, OGG1, RUNX2, MGP, SYNE1, SLC31A1, RND3, CD40LG, ANKRD1, C1S, PDIA6, ESR2, BCL3, TFPI, CXCL14, CALM2, PSMC3, FGA, IGFBP4, CD68, CBS, KCNA1, EPRS1, ACIN1, CRHR1,
CSNK1A1, AKR1C2, KIF20A, GRK6, FDPS, MCM6, NR5A2, TXN2, PPP1R12A, MUC1, PNPLA2, GAS6, PIK3R3, BCL10, TNS1, C5, ACSL5, THRA, AURKA, CYP26A1, PLK1, CCNG2, SERPINI1, RPS8, SLC38A2,
EPHX2, MVD, EZR, ATP7A, XRCC5, ACACB, CDCA8, PLOD2, ECHS1, FGF9, CYP27A1, CDC25B, CCL4, ITPKA, PCSK9, AZIN1, GLDC, SLC13A3, LMCD1, SRGN, NR1D1, SOCS2, IKBKG, NFIB, PDP1,
UBE2B, LMO7, CD86, CTSS, CFL1, TNFRSF12A, ITGB5, CLIC4, WARS1, COL5A2, KYNU, PRKN, ADORA2B, CYP24A1, KPNB1, RYR1, PGRMC1, FABP7, BIK, AADAC, PPP1R2, GNAI3, KLK6, PPP5C, IL6ST,
BGLAP, GJB1, COL2A1, NFE2L1, EPCAM, TUBB, PYCARD, CCR5, TGM2, PC, MANBA, MAL, REL, ENTPD5, PRKACB, LOXL1, LAMC1, FOXQ1, NDUFA5, RHEB, PNOC, ARF1, EGR3, CAMK2B, ETS2,
SMOX, BDKRB1, VCAN, SALL1, PDCD4, GIPC1, LMNB1, PDK2, EPOR, NOCT, RAMP1, HSPH1, WNT4, MAFB, NDRG2, DNAJC3, MAPKAPK2, OGDH, GPER1, BACE1, CHN1, SAMM50, TGIF2, RAN, BNIP3L,
TFAP2A, MAPK13, TGFBR3, AVPI1, GPLD1, ROCK2, BCL2L2, EDN3, ZFP36L2, FST, CANX, POU5F1, RASGRF1, GJA5, FOXD1, PLA2G2A, SOX9, TFF1, B2M, PIK3CA, DSC2, SULT1A3, MEF2A, PPIF, CDH11,
RACK1, CALD1, SLC27A2, RPSA, AP1S1, HNRNPAB, COX6A1, SLC6A12, CSTF3, ATP1A3, HTR6, ATP6V1B2, MAG, TUBA1A, NAP1L1, ZFP36L1, TACC3, RXRA, SCG2, GRIN3B, CYP8B1, TPM3, GJB2, HAL, LMNA,
SPTBN1, ALOX5AP, RBL2, CTSH, PLSCR1, SLC5A1, PCSK6, MKNK2, OGA, DLG1, MAP4K4, CRIP1, CRIP2, CARS1, ERBB4, SPSB1, NFIC, NR2F2, S1PR1, SLC1A4, ITGA1, FKBP1B, CHGA, MIF, GSS,
ATP7B, IL11, EP300, PRC1, UGT2B7, GRB10, RBM3, ADK, CRISPLD2, NPY1R, CCL11, QSOX1, SLC5A3, LPO, AMPD3, IL6R, ETFB, IRAK2, MYBL2, HSP90AB1, GSTK1, NEDD4, SNAP29, MYBBP1A, DBI,
SNAI1, TMEM63A, PON2, GATA4, KCNA5, UBA52, LAMP2, ARRB2, NR2F1, SLC16A6, LYN, LRP1, SORD, EIF5A, SOCS1, CYP11B2, INHA, LGALS3, BCAR3, LIPG, CDK6, CCNL1, SLC12A2, TPH2, EHHADH,
EPAS1, OPA1, MRPS18B, UROD, POLR1B, NFIL3, SC5D, PHLDA2, PGAM1, TRADD, PSMD4, SCAF11, PKP2, NTRK3, ITGB2, RRM1, NEDD9, TKT, CBR3, IFIT1, LAMB1, KCNJ8, RBP1, AGTR1, KLF10,
CYB5R3, AGTR2, HSPB8, SHH, MYH10, ID1, HES1, BHLHE40, SYN1, TRIB2, SLC22A9, TJP2, MCM4, GLS2, CYC1, PELI1, RCAN2, PLPP2, MPST, KYAT1, KCNN2, SHMT1, PDLIM1, CHORDC1, ILK,
MAFF, UGT1A7, FHL2, PYGL, IDH2, ECI1, LEF1, DECR1, FBP1, ERCC1, TSC22D3, MCAM, SLC6A9, APCS, SERPING1, CD38, MT-CO1, DPF1, TNFRSF1B, NME4, ALDH9A1, BCL6, PFKFB3, ACSL4, PXN,
CPN1, PNMT, SLC5A5, OSBPL1A, SLC2A6, CYP26B1, MALAT1, ANGPT1, NAT1, RAD50, ART3, SYT12, C1QB, CXCL9, MCM5, PRIM2, CLIC1, ATP5PO, FBLN2, CARTPT, EBP, ACADL, ALOX15, GNAI1, INSIG2,
NFKBIB, RXRG, SERPINB1, LYZ, RPL32, FAM107A, AFP, RORA, CDC20, NTNG1, SLC4A4, SLC25A25, MAFK, GABBR2, IVNS1ABP, SCD5, IL33, IL23A, DUSP10, IL3, HTRA1, HSD17B2, TNFAIP6, EIF4E, RIPK2,
SDS, PCTP, SFXN1, PSMC6, RPS2, GRIA4, SLC32A1, DPYD, ETS1, SLK, DRD5, GNAO1, INA, AACS, HINT1, DHCR24, ACAA2, CPT1B, GGT1, CGA, S100G, YWHAB, PAFAH1B1, TNFAIP8, NFKBIZ,
STAT5A, FOLR1, NRF1, PTPRK, HSPB6, PPP2CB, BHLHE41, IL13, NOTCH1, EEF2, ABCG1, GPNMB, SERPINC1, PLPP3, DUSP5, PDE10A, GRIK3, ADAMTS4, AP1G1, ALAS2, NEDD4L, BMP6, ISG15, MAF, ATP1A2,
PA2G4, MDK, SCN1B, RPS20, SLC47A1, ANGPTL2, SLC12A1, TYR, PHLDA1, GABRR1, NPC1, GSK3A, NDUFS1, HMOX2, MAPK10, LAMB3, TAAR1, UBTF, SLC12A4, B4GALT1, RHBG, DLG4, MMP16, RARRES2, GMFB,
JDP2, TRPV2, DTX4, RGN, PLA1A, GRK5, EIF1, ACSL6, APLP2, CNR2, HK1, LIFR, ABHD11, SESN2, TGFBR1, ACSL1, PDXK, MT1G, SMAD2, HSD3B2, AMY2A, IDH1, ENO3, PHLDA3, KLHL24,
COX4I1, SPTAN1, AQP3, SLC7A8, ARRDC2, OAF, GPC1, NID1, ATF1, CCR2, ADCY9, RGS9, PKIA, AQP2, FAT1, NR5A1, PROCR, EEF1G, DCLK1, AHCY, SLC16A3, IRAK1, ISG20, PAICS, TMEM97,
CPS1, BUB1, EREG, MAT2A, MAP1A, TPH1, RASSF5, MAGED1, HIP1R, CAPN6, TRIM2, NT5DC2, RRAS2, FGFR2, CACNA1C, NIBAN1, MAP3K6, MYD88, COX6A2, CD52, PFKFB4, LTBR, CX3CR1, CSE1L, ENPP3,
ROCK1, NOX1, DES, IL15, FHL1, HTR1D, AMIGO2, CSF2RA, SULT2A1, UNC5C, DCN, RND2, KLHL23, GABRA3, DIO1, TACR1, RGS3, DFFA, LXN, CYP27B1, MSN, TRPC6, NUCB2, HNF1A, CSK,
CDO1, GCNT1, P2RX4, CNTF, KCNK1, ARRB1, SLC19A2, APLP1, GFRA2, NPR1, HCN4, IQGAP1, SMAD3, IRF1, IBSP, MCCC2, CHRNE, PTPRN, SLC9A3, PTCH1, CPE, PTGER2, PSMD12, ISYNA1, KRT19,
TP53INP1, FABP5, PAK1, BBOX1, ADAM9, ABHD2, LRRFIP1, TRPV6, SLC5A6, KLF15, IDO1, SPARCL1, EIF4B, MIR93, SRD5A1, NARF, ALG2, PLLP, PKD1, SUV39H1, MADD, DNAJC5, DEPTOR, UGDH, MT1X,
VEGFC, CD9, PCSK5, PSMD1, HDAC2, LOXL2, ENPP1, EIF4A1, ENTPD1, TUBG1, MYO1E, TJP3, HEXA, CCN4, COLEC12, CDC34, EMP2, IREB2, NDUFV2, CCPG1, FNBP1, CCS, MYO5A, FAAH, PTPN11,
BMAL1, MAP2K4, TFPI2, MVP, TEK, NFIX, PSMB2, MB, TXNL1, TPD52, SIK1, EIF2AK2, SLC29A1, CYP4A11, PCSK2, ABL1, PIK3R1, DNASE1, SEPTIN4, PRKAR2A, ADCY6, NCOA7, BDH2, TAX1BP3, SARS1,
SIRT3, MAPK7, USP36, ID4, SOCS6, FMO3, SERPINA6, RASGRP1, PINK1, BMP1, CA12, COL8A1, CD24, ESYT1, AK1, GNAQ, IER5, CSRP2, SORT1, IFIT2, FMO2, ATRX, DMD, KIF23, PLK2,
MXD1, RUNX1, HPRT1, CPD, GALM, HMGN3, HIBADH, SMOC2, ITGA3, PECR, ACSS2, H6PD, AGO2, SLC7A7, SPRR1A, SOX11, SLC46A1, KDELR3, ABCC8, E2F3, STAT4, CFD, AQP5, PIK3R2, MYCN,
FARS2, SURF4, WSB2, KCNIP3, MORF4L2, MARS1, PHLDB1, FKBP4, FKBP11, RGS5, OGT, SLC7A2, ECE1, TPM4, GLUD1, HNRNPA2B1, SLC18A1, SART1, RBM15, FGB, UGT1A10, PBK, F10, GLRX, PRKAR2B,
GCNT2, FSHR, MAP3K7, RBBP6, YWHAG, MTUS1, APOC1, LGALS3BP, PLK4, NQO2, USP2, SORBS2, EGR4, COCH, MYL1, DDAH1, COL6A3, HP, GSTO1, MCM3, MIR15A, MIR150, OGFOD1, CACNA1I, AMY1A,
ALPP, STK10, RGS17, TNRC6A, EPN2, PBX2, NMU, LZTFL1, CNN2, MLLT3, PCCB, HMMR, PROC, SNAP25, TOB1, GRB2, TMPRSS2, MMP12, NCF2, SMPD1, KCNMA1, LIG1, MMP10, PTGER3, RRAD,
TM4SF1, CACNA1G, PABPC1, HPCA, SLC17A8, NAPA, EIF4H, DGAT2, CPT2, CPEB2, SOS1, HOPX, FZD5, CCT7, PRKCI, RNPEP, SLC12A3, SHBG, P2RX7, DGAT1, GNB1, DBP, LUM, FBLN1, NINJ1,
MAPK4, BCL6B, GNA14, PAFAH1B3, MFN2, ETF1, TCF7, PLXNB2, BNIP2, PALM2AKAP2, SEMA3B, WEE1, HNMT, SERINC3, FLNB, SLIT2, DAP, DNAJB4, ADPGK, CRHBP, LARP4B, FUBP1, DLX2, CHRNA2, UBE2D2
